Organism: Mus musculus
Source: MSigDB 2026.2.Mm, GO biological process

Members (68):
- Actg1 (actin, gamma, cytoplasmic 1)
- Actn4 (actinin alpha 4)
- Acvrl1 (activin A receptor, type II-like 1)
- Afdn (afadin, adherens junction formation factor)
- Arl2 (ADP-ribosylation factor-like 2)
- Cdh1 (cadherin 1)
- Cdh5 (cadherin 5)
- Cgn (cingulin)
- Cldn1 (claudin 1)
- Cldn11 (claudin 11)
- Cldn18 (claudin 18)
- Cldn3 (claudin 3)
- Cldn5 (claudin 5)
- Cldn6 (claudin 6)
- Cldn9 (claudin 9)
- Dlg1 (discs large MAGUK scaffold protein 1)
- Dsg3 (desmoglein 3)
- Ect2 (epithelial cell transforming 2)
- Epha2 (Eph receptor A2)
- Ephb2 (Eph receptor B2)
- Esam (endothelial cell-specific adhesion molecule)
- F11r (F11 receptor)
- Frmpd2 (FERM and PDZ domain containing 2)
- Fzd5 (frizzled class receptor 5)
- Gdf2 (growth differentiation factor 2)
- Gja1 (gap junction protein, alpha 1)
- Gpbar1 (G protein-coupled bile acid receptor 1)
- Grhl2 (grainyhead like transcription factor 2)
- Ikbkb (inhibitor of kappaB kinase beta)
- Il17a (interleukin 17A)
- Ildr1 (immunoglobulin-like domain containing receptor 1)
- Itgb1 (integrin beta 1 (fibronectin receptor beta))
- Lsr (lipolysis stimulated lipoprotein receptor)
- Marveld2 (MARVEL (membrane-associating) domain containing 2)
- Marveld3 (MARVEL (membrane-associating) domain containing 3)
- Micall2 (MICAL-like 2)
- Mpdz (multiple PDZ domain crumbs cell polarity complex component)
- Mpp7 (membrane protein, palmitoylated 7 (MAGUK p55 subfamily member 7))
- Myo1c (myosin IC)
- Nedd4l (neural precursor cell expressed, developmentally down-regulated gene 4-like)
- Nphp1 (nephronophthisis 1 (juvenile) homolog (human))
- Nphp4 (nephronophthisis 4 (juvenile) homolog (human))
- Ocel1 (occludin/ELL domain containing 1)
- Ocln (occludin)
- Pak2 (p21 (RAC1) activated kinase 2)
- Pard3 (par-3 family cell polarity regulator)
- Patj (PATJ, crumbs cell polarity complex component)
- Pdcd6ip (programmed cell death 6 interacting protein)
- Pecam1 (platelet/endothelial cell adhesion molecule 1)
- Pkp2 (plakophilin 2)
- Pof1b (premature ovarian failure 1B)
- Prkaca (protein kinase, cAMP dependent, catalytic, alpha)
- Prkch (protein kinase C, eta)
- Rab13 (RAB13, member RAS oncogene family)
- Rac1 (Rac family small GTPase 1)
- Ramp2 (receptor (calcitonin) activity modifying protein 2)
- Rock1 (Rho-associated coiled-coil containing protein kinase 1)
- Rock2 (Rho-associated coiled-coil containing protein kinase 2)
- Rps6 (ribosomal protein S6)
- Slc32a1 (solute carrier family 32 (GABA vesicular transporter), member 1)
- Slc39a9 (solute carrier family 39 (zinc transporter), member 9)
- Snai1 (snail family zinc finger 1)
- Snai2 (snail family zinc finger 2)
- Srf (serum response factor)
- Tbcd (tubulin-specific chaperone d)
- Tjp1 (tight junction protein 1)
- Tnf (tumor necrosis factor)
- Wnt11 (WNT family member 11)

Gene set: GOBP_TIGHT_JUNCTION_ASSEMBLY
tight junction assembly
Exact source: GO:0120192
